Organism: Homo sapiens
Source: miEAA, NPInter mature

microRNAs (7):
- hsa-miR-192-3p
- hsa-miR-193b-3p
- hsa-miR-200b-5p
- hsa-miR-200c-3p
- hsa-miR-215-5p
- hsa-miR-374b-3p
- hsa-miR-429

microRNA set: NONHSAG046864
